Organism: Homo sapiens
Source: Gene Ontology annotations
Aspect: biological process
Evidence codes: IDA direct assay; IEA electronic annotation

Genes annotated directly (8):
- AREG (amphiregulin): acts upstream of or within, IDA PMID:8702723 | involved in, IDA PMID:8702723
- BTC (betacellulin): involved in, IEA
- EGF (epidermal growth factor): acts upstream of or within, IDA PMID:11336639 | involved in, IDA PMID:11336639; IEA
- EGFR (epidermal growth factor receptor): acts upstream of or within, IDA PMID:11336639 | involved in, IDA PMID:11336639; IEA
- ERBB2 (erb-b2 receptor tyrosine kinase 2): acts upstream of or within, IDA PMID:8702723 | involved in, IDA PMID:8702723; IEA
- EREG (epiregulin): acts upstream of or within, IDA PMID:28783046 | involved in, IDA PMID:9556621
- HBEGF (heparin binding EGF like growth factor): involved in, IEA
- TGFA (transforming growth factor alpha): acts upstream of or within, IDA PMID:8702723 | involved in, IDA PMID:8702723

GO term: ERBB2-EGFR signaling pathway
The series of molecular signals initiated by binding of a ligand to an epidermal growth factor receptor (EGFR/ERBB1) on the surface of a cell, followed by transmission of the signal by a heterodimeric complex of ERBB2 and EGFR. ERBB2, which does not bind any known ligand, is activated through formation of a heterodimer with another ligand-activated ERBB family member such as EGFR.
Identifier: GO:0038134
Synonyms: EGFR-HER2 signaling pathway; ERBB2-EGFR signalling pathway
Parent terms: is a epidermal growth factor receptor signaling pathway; is a ERBB2 signaling pathway
